Organism: Canis lupus familiaris
Source: Gene Ontology annotations
Aspect: biological process
Evidence codes: IEA electronic annotation

Genes annotated directly (1):
- CYP2D6: involved in, IEA

GO term: negative regulation of organofluorine metabolic process
Any process that decreases the rate, frequency or extent of the chemical reactions and pathways involving organofluorine compounds, as carried out by individual cells.
Identifier: GO:0090350
Parent terms: is a negative regulation of metabolic process; is a regulation of organohalogen metabolic process
Regulates: negatively regulates organofluorine metabolic process
